ark-1
Caenorhabditis elegans, WormEnrichr library Gene Interaction Hubs BioGRID 2018

Set type: interaction partners of the named gene

Genes (18):
- gpc-2 (G protein gamma domain-containing protein)
- dpy-22 (Mediator of RNA polymerase II transcription subunit 12)
- ksr-1 (Kinase suppressor of Ras A)
- let-653 (Protein let-653)
- arf-5 (ADP-ribosylation factor)
- egl-30 (Guanine nucleotide-binding protein subunit alpha)
- egl-27 (Egg-laying defective protein 27;GATA-type domain-containing protein)
- sox-2 (HMG box domain-containing protein;Transcription factor sox-2)
- hmg-1.2 (High mobility group protein 1.2)
- nekl-2 (Serine/threonine-protein kinase nekl-2)
- ham-3 (SWI/SNF chromatin-remodeling accessory subunit 1)
- tam-1 (RING-type domain-containing protein)
- mys-1 (Histone acetyltransferase Tip60 homolog)
- din-1 (Daf-12-interacting protein 1)
- unc-18 (Acetylcholine regulator unc-18)
- trr-1 (Transcription-associated protein 1)
- cdk-11.1 (Cyclin-dependent kinase 11.1)
- cdk-12 (Cyclin-dependent kinase 12)
